# GOBP_NEGATIVE_REGULATION_OF_CELL_JUNCTION_ASSEMBLY

Organism: Homo sapiens
Source: MSigDB 2026.2.Hs, GO biological process

negative regulation of cell junction assembly

Members (38):
- TLR2 (toll like receptor 2)
- MMP14 (matrix metallopeptidase 14)
- ROCK1 (Rho associated coiled-coil containing protein kinase 1)
- FAM107A (family with sequence similarity 107 member A)
- CLASP2 (cytoplasmic linker associated protein 2)
- IKBKB (inhibitor of nuclear factor kappa B kinase subunit beta)
- PTEN (phosphatase and tensin homolog)
- DKK1 (dickkopf Wnt signaling pathway inhibitor 1)
- PHLDB2 (pleckstrin homology like domain family B member 2)
- ACVRL1 (activin A receptor like type 1)
- ITGB1BP1 (integrin subunit beta 1 binding protein 1)
- APOD (apolipoprotein D)
- ROCK2 (Rho associated coiled-coil containing protein kinase 2)
- RCC2 (regulator of chromosome condensation 2)
- TNF (tumor necrosis factor)
- ROBO2 (roundabout guidance receptor 2)
- RNF7 (ring finger protein 7)
- CUL5 (cullin 5)
- DMTN (dematin actin binding protein)
- EPHA7 (EPH receptor A7)
- CLSTN3 (calsyntenin 3)
- CAPN2 (calpain 2)
- THBS1 (thrombospondin 1)
- SLIT1 (slit guidance ligand 1)
- ARHGAP6 (Rho GTPase activating protein 6)
- SRC (SRC proto-oncogene, non-receptor tyrosine kinase)
- MIR105-1 (microRNA 105-1)
- CBLN1 (cerebellin 1 precursor)
- MIR142 (microRNA 142)
- PTPN13 (protein tyrosine phosphatase non-receptor type 13)
- WNT5A (Wnt family member 5A)
- IL1B (interleukin 1 beta)
- DLC1 (DLC1 Rho GTPase activating protein)
- NEGR1 (neuronal growth regulator 1)
- ACE (angiotensin I converting enzyme)
- RAB40C (RAB40C, member RAS oncogene family)
- CORO1C (coronin 1C)
- DUSP22 (dual specificity phosphatase 22)

Exact source: GO:1901889
